Organism: Homo sapiens
Source: Harmonizome dataset DepMap CRISPR Gene Dependency
Set type: cell line
Association: gene-cell line associations by sensitivity of cell line to gene knockdown
Measurement: relative cell proliferation

Genes (347):
ARFGEF2 AKAP10 PSAP ANKS1A MOSPD2 DENND4C AP3D1 ADIPOR1 ROCK2 NPC1 SLC7A6 LILRB3 WDR91 BLOC1S1 NCSTN PLEKHF2 VAC14 MET UPF3B RABL6 RAB14 DSG2 SOAT1 HTT ZDHHC16
KIFC1 FXR1 PSENEN AP3M1 LARP7 SPATA31A3 PPHLN1 ALAD AP3B1 ACY1 UBXN7 TMEM208 WRN STARD3 NUP37 CTDSP1 TRIM33 IFITM1 SERPINB6 OSBPL11 EEF1E1 ALAS1 EOLA2 ARL8B EIPR1
MTMR3 PML BBC3 KIAA0930 LCE2D MDK HMMR PIP4P1 LYRM9 DHX29 SMIM15 VPS26A KRT18 IRGQ HMBS MORF4L1 CCL23 ZSWIM8 UROS ACER1 CNOT10 CREBBP HCCS MTMR4 SLC25A19
PIH1D1 PHF23 TMCO6 ACVR1B OLA1 C6orf141 VMAC ATP2B1 MED13 PRIMA1 NDUFAF6 MORC2 ARFGEF1 FIG4 DOT1L ZNF674 CCP110 NME6 CEP68 NHLH1 CCDC47 PCNT LHB CISD3 TMUB2
POTEH FLG VPS39 ATP6V0E1 KLF6 SLFN5 KCNK5 NDUFA3 MON2 CLINT1 USP17L10 ZNF511 ANGPTL4 PPCDC SETD1B KRT72 MRPL13 MTR EXOC4 HEATR5B ROR1 CEP152 ASPM ASPH IL16
WDR81 RIF1 ZNF638 CTNNB1 OSBPL9 HOXD1 OR5T1 MED16 TENT4A TRAPPC2L MTERF1 GPR83 CAMK2B SNX20 SCO2 COX14 WASHC2A CDCA3 EZH2 NLRP4 COX15 ANAPC7 CPQ FZR1 RAB3GAP1
EVPLL ZKSCAN5 NDUFB2 TFB1M HNRNPF TMEM147 ARL10 NDUFB5 SQSTM1 NPAP1 UBE3D MED23 SPRYD3 RUNDC1 ZNF91 PDIA3 C1QTNF9B OR5AU1 NCOA5 OR6X1 NUBPL AP3S1 SHISA9 ICMT RPL22L1
ATXN7 UNKL ZNF124 EME2 UGP2 KCNB2 PTPRCAP RHOT1 ACVR1C NDUFV2 OR4A5 PFDN4 CXCL6 UNC13C TAB3 NDUFA9 SLF2 EMC2 ACAD9 GSTA1 VWA3B PPCS NDUFA1 OR6B3 DMAC2
C11orf68 MRPS17 B4GALNT2 RAB3GAP2 GADD45GIP1 DEFB119 PMM2 EXOC7 EML3 RAB5IF TRIT1 CCL3 NDUFS7 XKR4 VPS29 RGPD4 SLC20A1 PGM3 SSR4 COX19 NDUFA10 TRA2A NDUFAF5 MRPL22 SLC11A2
EMC6 NDUFS3 OR8I2 SLC7A1 SDHA DENND6A DHX35 DDX28 EED CEP15 TEDC1 FH OR2H2 SSR2 ATP5PO CCL5 GRSF1 MTERF3 GID8 ZSCAN23 NARS2 ADAT2 PALB2 MMGT1 FASTKD5
NDUFAF4 EIF3K IFRD2 COX10 MAGT1 PET117 PCP2 MRPL2 ALDOC ACTR5 DARS2 ATP6V0A1 PPM1H MRPL11 AGAP9 NDUFB11 ICAM5 POLG COA6 POLG2 RECQL5 CFAP52 POTEM SPTY2D1 KRT23
TADA1 ERN2 LIPT1 OR5AK2 ZSWIM4 TIPE1 LYZL6 BAX ERI3 KRTAP4-8 VIPAS39 SLC44A5 PET100 RABIF SCAMP3 MPHOSPH8 INIP EDC3 ANKRD28 ARHGAP27 H4C9 ZRANB2 RBM45 TREX1 SIRAL2
IVNS1ABP NDUFAF7 VPS33B RAB2A MRPS9 OR51G2 ITGB7 PDE12 RAB24 MRPS33 FBXL22 MEN1 OR51S1 ZNF680 MTHFD1 VXN TAF13 CD63 BORCS7 HARS2 SCO1 CRYBA4 LCE1B HDGFL2 BORCS8
CCL3L3 WHAMM MRPS2 VKORC1L1 VMA21 GFM2 ARF1 RNASE10 DUSP4 OR4S1 LIMS2 KPNA2 GTPBP3 TIPARP NCKIPSD SCRIB IL17C SUPT20H EPCAM CPSF7 COX16 MRPL20

Gene list: SNU638
Link: https://depmap.org/portal/cell_line/ACH-001664
